Organism: Homo sapiens
Source: miEAA, GO Annotations indirect mature

microRNAs (79):
hsa-miR-181a-5p hsa-miR-6514-5p hsa-miR-4490 hsa-miR-4695-3p hsa-miR-4262 hsa-miR-155-5p hsa-miR-181c-5p hsa-miR-365b-5p hsa-miR-4772-3p hsa-miR-6807-5p hsa-miR-935 hsa-miR-133a-5p hsa-miR-6765-3p hsa-miR-6776-3p hsa-miR-4309 hsa-miR-24-3p hsa-miR-1264 hsa-miR-635 hsa-miR-4735-5p hsa-miR-1302 hsa-miR-1289 hsa-miR-4763-3p hsa-miR-34a-5p hsa-miR-6730-5p hsa-miR-6507-3p
hsa-miR-4438 hsa-miR-4694-3p hsa-miR-3198 hsa-miR-6840-3p hsa-miR-29c-3p hsa-miR-488-3p hsa-miR-1305 hsa-miR-193a-5p hsa-miR-6741-3p hsa-miR-7151-3p hsa-miR-30a-5p hsa-miR-4701-5p hsa-miR-5681a hsa-miR-1307-3p hsa-miR-6774-5p hsa-miR-181d-5p hsa-miR-510-3p hsa-miR-759 hsa-miR-3913-5p hsa-miR-4775 hsa-miR-1182 hsa-miR-4757-3p hsa-miR-4726-3p hsa-miR-3199 hsa-miR-4794
hsa-miR-619-5p hsa-miR-4298 hsa-miR-590-3p hsa-miR-3122 hsa-miR-4638-5p hsa-miR-4294 hsa-miR-664a-5p hsa-miR-1915-3p hsa-miR-1228-3p hsa-miR-193b-3p hsa-let-7b-5p hsa-miR-181b-5p hsa-miR-16-5p hsa-miR-892c-5p hsa-miR-4284 hsa-miR-607 hsa-miR-6890-3p hsa-miR-193a-3p hsa-miR-26b-5p hsa-miR-8052 hsa-miR-6764-5p hsa-miR-203a-3p hsa-miR-375-3p hsa-miR-1292-3p hsa-miR-129-5p
hsa-miR-1304-3p hsa-miR-302f hsa-miR-365a-5p hsa-miR-92b-3p

microRNA set: CIA complex (GO:0097361)
